chromosome 15q11.2 deletion syndrome
Danio rerio, Alliance of Genome Resources disease annotations

A chromosomal deletion syndrome that is characterized by intellectual disability, dysmorphic facies, psychiatric illness and autism spectrum disorder, has material basis in autosomal dominant inheritance of partial deletion of the long arm of chromosome 15.

Identifier: DOID:0060393
Synonyms: 15q11.2 microdeletion; 15q11.2 microdeletion syndrome; chromosome 15q11-q13 duplication syndrome; duplication 15q11-q13 syndrome
Parent terms: is a autosomal dominant disease; is a chromosomal deletion syndrome; is a intellectual disability
Evidence codes: IEA electronic annotation

Associated genes (3):
- cyfip2 (cytoplasmic FMR1 interacting protein 2): implicated via orthology, IEA based on Cyfip (Dme)
- cyfip1 (cytoplasmic FMR1 interacting protein 1): implicated via orthology, IEA based on Cyfip (Dme)
- ube3a (ubiquitin protein ligase E3A): implicated via orthology, IEA based on Ube3a (Dme)
